regulation of muscle contraction
Caenorhabditis elegans, Gene Ontology annotations

Any process that modulates the frequency, rate or extent of muscle contraction.

Identifier: GO:0006937
Parent terms: is a regulation of muscle system process
Regulates: regulates muscle contraction
Child terms with annotated genes: regulation of smooth muscle contraction (35); regulation of striated muscle contraction (9); negative regulation of muscle contraction (2); positive regulation of muscle contraction (41)
Aspect: biological process
Evidence codes: IBA biological aspect of ancestor; IEA electronic annotation; IGI genetic interaction; IMP mutant phenotype

Genes annotated directly (33):
- unc-29 (Acetylcholine receptor subunit beta-type unc-29): involved in, IMP PMID:19028454
- unc-31 (Calcium-dependent secretion activator): involved in, IGI with egl-3, acr-2 PMID:23658528; IGI with acr-2 PMID:23658528
- npr-5 (G-protein coupled receptors family 1 profile domain-containing protein): involved in, IGI with npr-4, flp-1, acr-2 PMID:23658528; IGI with npr-4, acr-2 PMID:23658528; IGI with npr-4, acr-2, flp-18 PMID:23658528; IGI with flp-1, acr-2 PMID:23658528; 5 more
- egl-3 (Neuroendocrine convertase 2): involved in, IGI with ric-7 PMID:22275875; IMP PMID:22275875; IGI with egl-21, acr-2 PMID:23658528; IGI with acr-2 PMID:23658528; 2 more
- mup-2 (Troponin T): involved in, IMP PMID:9832549; IEA
- flp-1 (SQPNFLRF-amide): involved in, IGI with npr-4, acr-2 PMID:23658528; IGI with npr-4, acr-2, npr-5 PMID:23658528; IGI with acr-2 PMID:23658528; IGI with acr-2, npr-1 PMID:23658528; 3 more
- npr-1 (Neuropeptide receptor npr-1): involved in, IGI with flp-1, acr-2 PMID:23658528; IGI with flp-1, acr-2, npr-5 PMID:23658528; IGI with acr-2 PMID:23658528; IGI with acr-2, npr-5 PMID:23658528; 2 more
- eat-6 (Sodium/potassium-transporting ATPase subunit alpha): involved in, IMP PMID:8613772
- npr-4 (G-protein coupled receptors family 1 profile domain-containing protein): involved in, IGI with flp-1, acr-2 PMID:23658528; IGI with flp-1, acr-2, npr-5 PMID:23658528; IGI with acr-2 PMID:23658528; IGI with acr-2, npr-5 PMID:23658528; 1 more
- syx-3 (Putative syntaxin-3): involved in, IGI with aex-1 PMID:19028454
- ric-3 (Resistance to inhibitors of cholinesterase protein 3): involved in, IGI with acr-2 PMID:20027209
- unc-17 (Vesicular acetylcholine transporter unc-17): involved in, IMP PMID:8342028
- unc-38 (Acetylcholine receptor subunit alpha-type unc-38): involved in, IGI with acr-2 PMID:20027209
- unc-93 (Putative potassium channel regulatory protein unc-93): involved in, IMP PMID:1313436; IBA
- tnt-2 (Troponin T): involved in, IEA
- unc-58 (Potassium channel domain-containing protein;Uncoordinated protein 58): involved in, IMP PMID:11027209
- lev-11 (Levamisole resistant protein 11;Tropomyosin;Tropomyosin isoforms a/b/d/f;Tropomyosin isoforms c/e): involved in, IMP PMID:9113409
- tnt-3 (TropoNin T;Troponin T): involved in, IEA
- cpd-2 (Peptidase M14 domain-containing protein): involved in, IGI with acr-2 PMID:23658528
- sup-10 (Putative potassium channel regulatory protein sup-10): involved in, IMP PMID:14534247
- acr-2 (Acetylcholine receptor subunit beta-type acr-2): involved in, IGI with acr-12, unc-50, ric-3, unc-38 PMID:20027209; IMP PMID:20027209; IGI with npr-4, npr-4, flp-1, npr-4 PMID:23658528; IGI with egl-3, egl-3, egl-21, egl-3 PMID:23658528; 4 more
- sbt-1 (Neuroendocrine protein 7B2): involved in, IGI with egl-3, acr-2 PMID:23658528; IGI with acr-2 PMID:23658528
- mlc-2 (Myosin regulatory light chain 2): involved in, IGI with mlc-1 PMID:9799259; IEA
- aex-1 (C2 domain-containing protein aex-1): involved in, IGI with syx-3 PMID:19028454; IMP PMID:19028454
- mlc-1 (Myosin regulatory light chain 1): involved in, IGI with mlc-1 PMID:9799259; IEA
- flp-18 (SVPGVLRF-amide 3): involved in, IGI with npr-4, acr-2, npr-5 PMID:23658528; IGI with flp-1, acr-2 PMID:23658528; IGI with acr-2 PMID:23658528; IGI with acr-2, npr-1 PMID:23658528; 2 more
- ric-7 (CRAL-TRIO domain-containing protein;DUF1336 domain-containing protein;uncharacterized protein): involved in, IGI with egl-3 PMID:22275875; IGI with egl-21 PMID:22275875; IMP PMID:22275875
- unc-63 (Acetylcholine receptor subunit alpha-type unc-63): involved in, IGI with acr-2 PMID:20027209
- unc-50 (Protein unc-50): involved in, IGI with acr-2 PMID:20027209
- sup-9 (Two pore potassium channel protein sup-9): involved in, IMP PMID:14534247
- tnt-4 (Troponin T, skeletal muscle): involved in, IEA
- unc-103 (Cyclic nucleotide-binding domain-containing protein;Potassium voltage-gated channel unc-103): involved in, IMP PMID:12684455
- egl-21 (Carboxypeptidase E): involved in, IGI with ric-7 PMID:22275875; IMP PMID:22275875; IGI with egl-3, acr-2 PMID:23658528; IGI with acr-2 PMID:23658528

Further genes annotated to more specific terms (47):
- egl-19 (Voltage-dependent L-type calcium channel subunit alpha)
- exp-1 (Gamma-aminobutyric acid receptor exp-1)
- fkb-2 (peptidylprolyl isomerase)
- fkb-8 (peptidylprolyl isomerase)
- flp-16 (GQTFVRF-amide)
- mec-15 (F-box/WD repeat-containing protein mec-15)
- msp-10 (Major sperm protein 10/36/56/76)
- msp-113 (Major sperm protein 19/31/40/45/50/51/53/59/61/65/81/113/142)
- msp-142 (Major sperm protein 19/31/40/45/50/51/53/59/61/65/81/113/142)
- msp-152 (Major sperm protein 152)
- msp-19 (Major sperm protein 19/31/40/45/50/51/53/59/61/65/81/113/142)
- msp-3 (Major sperm protein 3)
- msp-31 (Major sperm protein 19/31/40/45/50/51/53/59/61/65/81/113/142)
- msp-32 (Major sperm protein 32)
- msp-33 (Major sperm protein 33)
- msp-36 (Major sperm protein 10/36/56/76)
- msp-38 (Major sperm protein 38)
- msp-40 (Major sperm protein 19/31/40/45/50/51/53/59/61/65/81/113/142)
- msp-45 (Major sperm protein 19/31/40/45/50/51/53/59/61/65/81/113/142)
- msp-49 (Major sperm protein 49)
- msp-50 (Major sperm protein 19/31/40/45/50/51/53/59/61/65/81/113/142)
- msp-51 (Major sperm protein 19/31/40/45/50/51/53/59/61/65/81/113/142)
- msp-53 (Major sperm protein 19/31/40/45/50/51/53/59/61/65/81/113/142)
- msp-55 (Major sperm protein 55/57)
- msp-56 (Major sperm protein 10/36/56/76)
- msp-57 (Major sperm protein 55/57)
- msp-59 (Major sperm protein 19/31/40/45/50/51/53/59/61/65/81/113/142)
- msp-63 (Major sperm protein 63)
- msp-64 (Major sperm protein 19/31/40/45/50/51/53/59/61/65/81/113/142)
- msp-65 (Major sperm protein 19/31/40/45/50/51/53/59/61/65/81/113/142)
- msp-76 (Major sperm protein 10/36/56/76)
- msp-77 (Major sperm protein 77/79)
- msp-78 (Major sperm protein 78)
- msp-79 (Major sperm protein 77/79)
- msp-81 (Major Sperm Protein)
- pbo-4 (Na(+)/H(+) exchanger protein 7)
- pbo-5 (Proton-gated ion channel subunit pbo-5)
- snb-1 (Synaptobrevin-1)
- spv-1 (F-BAR domain-containing protein;Spermathecal Physiology Variant)
- stim-1 (Stromal interaction molecule 1)
- unc-104 (Kinesin-like protein unc-104)
- unc-22 (Twitchin;non-specific serine/threonine protein kinase)
- unc-26 (Synaptojanin)
- unc-89 (Muscle M-line assembly protein unc-89)
- Y59E9AR.1 (Major sperm protein)
- Y59E9AR.7 (Major sperm protein)
- Y59H11AM.1 (Major sperm protein)
